GO term: interleukin-12 receptor binding
Species: Mus musculus
Database: Gene Ontology annotations
Description: Binding to an interleukin-12 receptor.
Identifier: GO:0005143
Parent terms: is a cytokine receptor binding; is a growth factor receptor binding
Aspect: molecular function
Evidence codes: IBA biological aspect of ancestor; IEA electronic annotation; IPI physical interaction; ISO sequence orthology

Genes annotated directly (5):
- Jak2 (Janus kinase 2): enables, IPI with Il12rb2 (has input Il12rb2) PMID:11489994
- Il12b (interleukin 12b): enables, IBA
- Il12rb1 (interleukin 12 receptor, beta 1): contributes to, ISO
- Il23r (interleukin 23 receptor): contributes to, IBA; IEA; ISO
- Il12a (interleukin 12a): enables, IEA; IBA
